G protein-coupled receptor signaling pathway (GO:0007186)
Danio rerio, FishEnrichr library GO Biological Process GeneRIF Predicted zscore

Set type: genes predicted for the term from their co-expression with genes already linked to it

Genes (72):
aicda, asb11, bmp2b, bmp7a, brd2a, ccnd1, ccne1, cd180, cdc25b, cdk9, cdkn1bb, cxcl8a, ddx39ab, dkc1, dvl2, eif4ebp3l, elavl1a, elovl4b, etv4, ezh2, fbl, fgf23, foxh1, gatd3l, gbx1,
gdf3, gja10b, guca1ab.1, hdac1, her5, her7, hes6, hs3st3l, id1, ifng1r, il1b, irx7, leo1, LOC100149700, mapk14a, med10, mych, ndrg1b, nipblb, opn1lw1, opn4.1, orai1b, pip5k1aa, plrg1, pmaip1,
pnrc2, pou5f3, prnpa, pth4, rac1a, rap1aa, rbp3, slc43a1a, snai1a, snu13b, snw1, sox19a, sox3, sp5l, stm, tbx16, tdgf1, tnfa, tnfb, vgll4l, vox, vrtn
